# IRINOTECAN HYDROCHLORIDE

Organism: Homo sapiens
Source: DGIdb

Targets (63):
- ABCC1 (ATP binding cassette subfamily C member 1 (ABCC1 blood group)): NCI
- ABCC4 (ATP binding cassette subfamily C member 4 (PEL blood group)): PharmGKB
- ABCC5 (ATP binding cassette subfamily C member 5): PharmGKB
- ABCG1 (ATP binding cassette subfamily G member 1): PharmGKB
- ALK (ALK receptor tyrosine kinase): JAX-CKB
- AR (androgen receptor): DTC
- AREG (amphiregulin): PharmGKB
- ATM (ATM serine/threonine kinase): CGI, JAX-CKB
- BCHE (butyrylcholinesterase): NCI, PharmGKB
- BIRC5 (baculoviral IAP repeat containing 5): NCI
- BRAF (B-Raf proto-oncogene, serine/threonine kinase): CGI, CIViC, JAX-CKB
- C8orf34 (chromosome 8 open reading frame 34): PharmGKB
- CD274 (CD274 molecule): JAX-CKB
- CDKN1A (cyclin dependent kinase inhibitor 1A): NCI
- CES1 (carboxylesterase 1): PharmGKB
- CES2 (carboxylesterase 2): PharmGKB
- CSPG4 (chondroitin sulfate proteoglycan 4): PharmGKB
- DCBLD1 (discoidin, CUB and LCCL domain containing 1): PharmGKB
- DKK1 (dickkopf Wnt signaling pathway inhibitor 1): CIViC
- E2F1 (E2F transcription factor 1): NCI
- ERBB2 (erb-b2 receptor tyrosine kinase 2): CIViC
- FGFR3 (fibroblast growth factor receptor 3): JAX-CKB
- GSTM1 (glutathione S-transferase mu 1): NCI
- GSTP1 (glutathione S-transferase pi 1): NCI
- HSD17B10 (hydroxysteroid 17-beta dehydrogenase 10): DTC
- ISG15 (ISG15 ubiquitin like modifier): inhibitor; MyCancerGenomeClinicalTrial
- KCNQ5 (potassium voltage-gated channel subfamily Q member 5): PharmGKB
- KLC1 (kinesin light chain 1): PharmGKB
- KRAS (KRas proto-oncogene, GTPase): CIViC
- MAP2K1 (mitogen-activated protein kinase kinase 1): JAX-CKB
- MAPK10 (mitogen-activated protein kinase 10): NCI
- MGMT (O-6-methylguanine-DNA methyltransferase): NCI
- MTHFR (methylenetetrahydrofolate reductase): NCI
- NAT2 (N-acetyltransferase 2): PharmGKB
- NRAS (NRAS proto-oncogene, GTPase): CIViC, JAX-CKB
- PDGFRB (platelet derived growth factor receptor beta): PharmGKB
- PDZRN3 (PDZ domain containing ring finger 3): PharmGKB
- PIK3CA (phosphatidylinositol-4,5-bisphosphate 3-kinase catalytic subunit alpha): CIViC, JAX-CKB, NCI
- PIN1 (peptidylprolyl cis/trans isomerase, NIMA-interacting 1): PharmGKB
- PLCB1 (phospholipase C beta 1): PharmGKB
- RAD50 (RAD50 double strand break repair protein): CGI, CIViC
- RALBP1 (ralA binding protein 1): PharmGKB
- RGS5 (regulator of G protein signaling 5): PharmGKB
- RUNX3 (RUNX family transcription factor 3): NCI
- SEMA3C (semaphorin 3C): PharmGKB
- SHMT1 (serine hydroxymethyltransferase 1): PharmGKB
- SLC19A1 (solute carrier family 19 member 1): PharmGKB
- SLCO1B3 (solute carrier organic anion transporter family member 1B3): PharmGKB
- SYNE3 (spectrin repeat containing nuclear envelope family member 3): PharmGKB
- TDP1 (tyrosyl-DNA phosphodiesterase 1): PharmGKB
- TGFB1 (transforming growth factor beta 1): PharmGKB
- TGFBR2 (transforming growth factor beta receptor 2): PharmGKB
- TOP1 (DNA topoisomerase I): inhibitor; CIViC, ChEMBL, ClearityFoundationBiomarkers, ClearityFoundationClinicalTrial, DTC, MyCancerGenomeClinicalTrial, PharmGKB, TEND, TTD, TdgClinicalTrial
- TOP1MT (DNA topoisomerase I mitochondrial): TdgClinicalTrial
- TP53 (tumor protein p53): JAX-CKB
- TYMS (thymidylate synthetase): CIViC, PharmGKB
- TYMSOS (TYMS opposite strand RNA): PharmGKB
- UBE2I (ubiquitin conjugating enzyme E2 I): PharmGKB
- UGT1A (UDP glucuronosyltransferase family 1 member A complex locus): PharmGKB
- UGT1A1 (UDP glucuronosyltransferase family 1 member A1): CGI, FDA
- UGT1A10 (UDP glucuronosyltransferase family 1 member A10): PharmGKB
- UGT1A8 (UDP glucuronosyltransferase family 1 member A8): PharmGKB
- XRCC3 (X-ray repair cross complementing 3): PharmGKB
